# tail-anchored membrane protein insertion into ER membrane

Organism: Danio rerio
Source: Gene Ontology annotations
Aspect: biological process
Evidence codes: IBA biological aspect of ancestor; IEA electronic annotation; IMP mutant phenotype; ISS sequence or structural similarity

A process of protein insertion into the endoplasmic reticulum (ER) membrane in which a tail-anchored (TA) transmembrane protein is incorporated into an endoplasmic reticulum (ER) membrane. TA transmembrane protein, also named type II transmembrane proteins, contain a single C- terminal transmembrane region.

Genes annotated directly (6):
- camlg (calcium modulating ligand): involved in, IBA
- emc7b (ER membrane protein complex subunit 7b): involved in, ISS
- emc4 (ER membrane protein complex subunit 4): involved in, ISS
- get3 (guided entry of tail-anchored proteins factor 3, ATPase): involved in, IBA
- bag6l (BCL2 associated athanogene 6, like): involved in, ISS
- get1 (guided entry of tail-anchored proteins factor 1): acts upstream of or within, IMP PMID:27458190 | involved in, IEA; IBA

Genes annotated directly: involved in, ISS; IBA (6):
- emc10 (ER membrane protein complex subunit 10)
- emc2 (ER membrane protein complex subunit 2)
- emc3 (ER membrane protein complex subunit 3)
- emc6 (ER membrane protein complex subunit 6)
- mmgt1 (membrane magnesium transporter 1)
- ubl4a (ubiquitin like 4A)

Identifier: GO:0071816
Synonyms: protein insertion of tail-anchored membrane proteins into ER membrane; tail-anchored membrane protein insertion into endoplasmic reticulum membrane; type II transmembrane protein insertion into ER membrane
Parent terms: is a protein insertion into ER membrane
